DAPK3 (death associated protein kinase 3)
Homo sapiens, PTMsigDB

Category: kinase substrate sites curated by PhosphoSitePlus

Substrates and sites (12):
- BECN1 (beclin 1): S90
- CDC14A (cell division cycle 14A): S484
- CDKN1A (cyclin dependent kinase inhibitor 1A): T145
- DAPK3 (death associated protein kinase 3): T306; S311; T180; T225; T265; T299
- LMO7 (LIM domain 7): S863
- MDM2 (MDM2 proto-oncogene): S186; S166
- MYL12B (myosin light chain 12B): S20; T19
- MYL9 (myosin light chain 9): T19; S20
- PPP1R14A (protein phosphatase 1 regulatory inhibitor subunit 14A): S12; T38
- RPL13A (ribosomal protein L13a): S77
- TP53 (tumor protein p53): S20
- TRIP12 (thyroid hormone receptor interactor 12): S312
